# POU2F3 (POU class 2 homeobox 3)

Organism: Homo sapiens
Source: ChEA3 tissue library, lung
Content: genes co-expressed with the factor in samples of this tissue

Co-expressed genes (300):
AVIL, POU2AF2, ASCL2, BMX, UBE2QL1, RSPO4, HMX3, DPYSL3, NMU, MYB, PSD2, RP4-604G5.3, HMX2, IL17RB, KIF1A, DDX1, SKOR1, NEB, CHRNB2, HOXC4, ESPN, RIMBP2, SRL, IRAG2, TMPRSS3,
CERS6, MYCN, AZGP1P1, LRRC14B, RP11-555K2.2, RASD2, RBM38, NBAS, PLEKHG5, ACTG1P22, RP11-834C11.12, TRPM5, MNX1, RP11-640N20.6, DPYSL5, OGDHL, HPCA, IGSF21, KCNQ4, BRSK2, TMEM229A, KCNH2, CHAT, SEMA6C, NXPH4,
LZTS1, ACTL6B, FOXN4, NKAIN1, B4GALNT4, GPR12, RGS13, SYT6, DSCAML1, PDZD4, RAB39A, EN2, SEPTIN3, CACNA1B, NCAM1, PTPRT, HS6ST3, HES6, RIMS3, DGKZ, SH2D6, CUX2, NMNAT2, SCRT1, RP11-83M16.4,
GNG13, HCN3, OLIG2, HMGB1P1, OLIG1, USP28, MEX3A, EMILIN3, RASSF6, SCRT2, HEPACAM2, BMP7, CRHR2, DGKI, ADGRB2, HOXC5, GPC2, HTR3E, SHISA7, CDH22, ANKRD13B, SYNDIG1, CCDC92B, PPM1E, EFNA3,
CLPSL2, TLX1, TUBB2B, MIR9-1HG, ARHGEF19, TFDP1, CDK5R2, XKR7, GAL3ST3, SOHLH1, PDX1, JPH3, ARNT2, CRMP1, KCNJ4, RCOR2, HOXA10, MARCKSL1, KCNB2, TAS1R3, ATF5, NRXN2, WASF1, KRT40, IL13RA1,
OR7E99P, HOXD3, NEFH, MAP7D2, RP11-350D17.3, CPLX3, STMN3, LINGO1, KIF5A, KCNC1, MAPK8IP2, RCBTB1, POU4F1, RP1-302G2.5, FAM222A, UTS2R, TNFRSF25, CHN2, SLIT1, ALKAL1, DRD2, DLGAP3, CTNNA2, ISM2, AC152010.1,
SOX9, CELF3, PODXL2, POU3F2, PDCL2, MGAM2, TMEM178B, HOXA9, KDM4A, FAT3, TAS1R1, COL11A2, SOBP, SMG7, TAFA3, GRIK5, ANP32E, MTCO2P12, GLB1L2, MAGEA9B, SLC18A3, MAZ, SOWAHA, IGSF9, TMEM179,
BRSK1, GAB2, SCML2, FOXI1, HOXD13, FAM78B, BX842568.2, GRM2, HOXC6, ANO7, KCNA2, VENTXP5, GJC3, GDAP1L1, MYT1, FEZF1, AASDHPPT, C2CD4C, VSTM2B, PDZRN3, ART5, CELSR3, SLC35F4, CNPY1, UBE2SP2,
GNAT3, TSHZ1, PROX1, PIMREG, RAB11FIP4, SRRM3, POU2AF3, DLAT, LHFPL4, PEX5L, ARHGAP33, SRCIN1, RP11-46I8.4, MSTN, HOXC10, CBFA2T2, CYP4F32P, IGHVII-60-1, SV2A, CRYM, BSN, MT3, NKAPD1, RUNDC3A, CHRM4,
MAST2, PELI2, HOXC9, TMEM121B, RGS21, TSPOAP1, ZCCHC12, TENM4, COL9A3, NT5DC2, CHDH, HLA-DPB2, PRRT4, AC008069.2, SELENOV, ADCYAP1R1, LARGE2, CNIH2, MYBPC2, KLHDC7A, CBFA2T3, PIDD1, GLS2, RP11-958N24.2, CBS,
HDAC2, ARHGAP32, HRH3, CRACD, ESPNP, ATP1A1, VPS26B, GNAT1, ATP2B2, AC245015.1, KBTBD6, NCAPD3, CNR1, SPSB4, IGSF9B, CDKN1C, YBX1, VANGL2, CBLN2, CARMIL3, PRAME, FBXO41, ELFN2, WNK2, LOC102724560,
SPINDOC, TMEM198, CELSR2, TPR, CLSTN2, RP11-635O16.1, ABCB10P1, PDE2A, CLRN3, SNRNP200, TOR3A, MACROH2A2, RP11-1109M24.7, MCM2, MPP2, LRRC56, CBX2, PLA2G4A, PAK6, GDI1, RTN3, MAPK8IP1, SRPK3, SS18L1, ADAM22
